glycogen storage disease XV
Homo sapiens, Alliance of Genome Resources disease annotations

A glycogen storage disease characterized by muscle weakness and cardiac abnormalities caused and has material basis in mutation in the GYG1 gene that encodes glycogenin-1.

Identifier: DOID:0050579
Synonyms: glycogenin deficiency; glycogen storage disease 15; glycogen storage disease type XV; glycogen storage disease with severe cardiomyopathy due to glycogenin deficiency; GSD15; GSD XV
Parent terms: is a autosomal recessive disease; is a glycogen storage disease
Evidence codes: IAGP association of genotype and phenotype; IEA electronic annotation

Associated genes (1):
- GYG1 (glycogenin 1): implicated via orthology, IEA based on Gyg1 (Mmu) | implicated, IAGP
